Gene list: MAZ MEL cell line mm9
Species: Mus musculus
Database: Enrichr library ENCODE TF ChIP-seq 2015
Set type: target genes near binding peaks of a transcription factor in ChIP experiments
Resource: http://genome.ucsc.edu/ENCODE/downloads.html

Genes (2000):
Tulp3, 1600014C10Rik, Slc34a3, Scyl3, Abhd14a, Ncor2, S100a14, Krit1, MLL2, Topors, Tbl1xr1, Isy1, Rgs12, Mafa, Gdf11, Zfp523, Fxyd5, Phlda3, Spire2, Abhd17c, B3glct, Fads3, Rab3d, Cap1, Mbip,
Spryd3, Mpc2, Sh3rf1, Ogfod3, Tpt1, Gabarapl2, Tsc1, Kat6a, Fdxacb1, Gab2, Abat, Tom1l1, Mir207, 5730455P16Rik, Itpkb, Dll4, Dusp16, Ehmt2, Vcpip1, Larp1, H2-M3, Usp34, Zkscan17, Tmem138, Slc52a3,
Zfp277, Brwd1, Nf1, Prex1, Ass1, Mir345, Inmt, Opa1, Vps8, Nupr1, Gatd1, Trim39, Ripor3, Deptor, Cul5, Sumo2, Ifrd2, Gm2061, Armc10, Mkrn2, Hivep1, Ypel2, Cpsf6, Fadd, Samd1,
Kdm1a, Whr1, Septin1, MARC2, Tmed2, Btaf1, Pum2, Abi2, Mapk7, Ubash3b, Pfdn2, Prrc2b, Fbxo11, Tiparp, Trib3, Gpsm3, 4930581F22Rik, Noc4l, Cntnap5c, Gm14207, Mark4, Oxsm, Agrn, Lonrf1, Trap1a,
Mbd2, Klhl7, Tmem164, Slc38a12, Ube2g1, Kmt2b, 4931440P22Rik, Carmil3, Clu, Dock11, Smarca2, Ppp2r3a, Hip1r, Mthfd1l, Twsg1, Tex19.2, Acadsb, Proser1, Carhsp1, 1810012K16Rik, 2900009J06Rik, Pura, Rhpn2, Zbtb26, Ankrd9,
Pak1ip1, Fpgs, AI413582, Elf1, Tma16, Zbtb7b, Dnttip2, Btbd2, Traf3ip2os1, Slc39a7, Ssx2ip, Lats1, Vamp2, Hdac11, Npdc1, Pygl, Hspd1, C8g, Ankrd40, Hnrnpll, Trpm5, Adamts3, Med13l, Rnf166, Rhebl1,
Triap1, Nemp1, Tmem170b, Dtx4, Rcsd1, Hnrnpdl, Trim44, Ndufb6, Epb41l2, Casp6, Agfg1, Itpripl2, Dleu2, Lsm2, Arrdc3, Enho, Slc12a4, Ppif, Isg20l2, Oga, Pknox1, Zfp36l1, Prrc2a, Gata1, Ache,
Gpr162, Hlf, Daxx, Ccsap, Ss18l2, Eeig1, Atp1b2, Gpr132, Gtf2a2, Ikbke, Rtn4rl1, Golga7, Fam168a, Bcar1, Znrf1, Hscb, Rnf113a1, Yrdc, Erlin2, Zbtb12, Lyst, Man2b2, Abhd11, Pias3, Arfip2,
2900097C17RIK, Dyrk1a, Asb3, Zfta, Cfap20, Abl2, Brpf3, Zfp236, Gm15612, Gps1, BC051226, A930024E05Rik, Nfic, Pip5k1b, Strn, Antxr1, Niban2, Bmp8a, A630072M18Rik, Nxt2, Shq1, Rab22a, Nsfl1c, Pik3r3, Comtd1,
Kdm5c, Sbno1, Zfand3, Virma, Rrbp1, Ripk2, Ppp1r12a, Zdhhc18, Zfp512b, Sp3os, Tapt1, Anks1, Ppp2ca, Lrch4, Cfap68, 1110065P20Rik, C2cd5, Mtres1, Csnk1e, Wasl, 0610040F04Rik, Commd2, Ece1, Ints6l, Mtmr1,
Rabgap1, Bzw1, Fosb, Vcl, Hcrtr1, Kcnh6, Ppm1a, Ahcyl1, Actl6b, Mir3960, Etv3, Amz2, H2-T23, Plekho2, Zfp384, Ppfia3, Cdc42bpg, Tob2, Ubxn6, Mex3b, Slc12a6, Cdc50a, Crip2, Sema4d, Usp46,
Rps16, Dcaf6, AU040320, Cep95, Cdkl1, Stat6, Gatc, Gstcd, Tmem38a, Nras, Gda, Slc25a16, Pbx3, Opa3, BC020402, Zfp41, Tmbim4, Mars2, Ptpn9, Uap1l1, Llgl1, Alkbh2, Reep6, Nthl1, Lpcat3, Cacna1g,
Ppp4r1l-ps, Fzd5, Map1s, Taf9, Pacsin1, Dnajc7, Chd3, Hmgn1, Cyb561a3, Fmc1, Dipk2a, Scrt2, Uso1, Fam193a, Naa30, Ube2z, Slc30a1, Rasgrp4, Asah1, Dram2, Ints12, Fbxo6, Cep41, Pear1, Tppp,
Cdkl5, Hdlbp, Kcnh4, Pias4, Tmem25, Crebrf, Lonp2, Ddx5, Vps37d, Zc2hc1a, Mrc1, Ccdc17, Emg1, Bbs5, Pmvk, Gfus, Cbfb, Rap2c, Naa40, Plagl2, Ntf5, Tbx15, Cacul1, 1110020A21Rik, Bpi,
Ppp2r5b, Phldb3, Spata1, Pkd1, Chka, Mapk1ip1, Gm15708, Tgfb3, Hpcal1, Nup133, Cul7, Zfp787, Cenpe, Cul3, Nkiras1, Ddb2, Fkbp1a, Inafm1, Ankrd46, Trak2, Eif4g3, Dnaaf5, Cops6, Tmem221, Ndufs2,
Lamc1, Bicdl1, Syvn1, Abhd10, 4930483J18Rik, Atg101, Tab3, Spred1, Gpt, Fchsd2, Acy3, Erv3, Nr2f6, Slc4a8, Sap30l, Chmp7, Ppp1cc, Sec13, Irf2bpl, Setd2, Erf, Tmbim6, Itpkc, Rpe, Wdr11,
Zfhx3, Rbx1, Eif3h, Snrnp27, Ptpn12, Lgals1, Adrm1, Tmpo, Mmp11, Zdhhc4, Polr2h, Numbl, Wbp1l, Bcl11a, Stxbp1, Rad9b, Eif4e2, Cpt2, Rev3l, D2hgdh, Epn1, Atat1, Senp7, Zc3h7b, Pdp2,
Poglut2, Pdcd11, Micu2, Snap29, Ro60, Hpca, Pex6, Bcl7a, Chd9, Calm2, Ttc28, Nt5c1a, Bcl2l2, Bivm, Bap1, Mettl25, Zfp607a, Med12, Far1, Mybl1, Hk1os, 3110045C21Rik, Dock7, Camkv, Mief1,
Eif1b, Sptb, Actb, Capn1, Ncaph2, Abce1, Ltap1, Erfe, 1810021B22Rik, Mtss1, Ehd2, Plxna1, Mpp2, Atad1, Bnip3l, Trabd, Dnajc14, Lclat1, Nat9, Avpi1, Ube2w, Taf11, Gm20605, Gm4371, 9530052E02Rik,
Hemk1, Gpbp1, Mmp17, Dr1, BC037032, R3hdm4, Usp30, Cbl, Naaa, Usp32, Slc2a1, Abca3, Klhl2, Gt(ROSA)26Sor, Arfgef2, Enoph1, Pwwp3b, Dock4, 1700025G04Rik, Polr1b, Vsir, Tuft1, Smim13, Nfx1, Tlnrd1,
Hapstr1, Gm21586, Cyrib, Tfb2m, Pja1, Pogk, Atp2b1, Galt, Tgfa, Rmdn3, Kctd21, 1700066M21Rik, Catsper2, Fam78a, Fam20b, Nckipsd, Mc3r, Pck2, Wiz, Cbs, Usp9x, Wars1, Ppp2r2d, Fgf11, Timm10b,
Peli3, Rhoq, 4930413G21Rik, Naip2, Ccdc92, Klhl22, Mkln1, Ube2a, Acap1, Erlin1, Zfp385a, Gnl3, Rgl2, Paip1, Mxd3, Suclg2, Eif4a1, Junb, Hdac5, Fastk, Ppp1r14a, Atxn7l2, Aqp11, Zfp276, Vps29,
Pigc, Snapc4, Cep120, Zmym5, Polr2k, Degs1, Ggcx, Zfp367, N4bp2l1, Gna15, Ctdsp2, Pgam5, Thap3, Bcl9, Zbtb2, Yipf5, Acbd6, Ticam1, Aff1, Pex14, Rps6kc1, Kat8, Prpf40b, Alg13, Gse1,
Cacnb3, Ago3, Mir149, Srebf1, Add1, Selenoo, Amh, Vav1, Slc18a2, Mrps33, Pou2f2, Klhdc8b, Spry4, Gtf2h1, Mob2, Msi2, Pan3, Pofut1, Smim7, Rnf214, Pxk, Ssh1, Crtc2, Sf3a1, Ap5m1, Slc7a5,
Dazap2, Prkar2b, Rassf2, Tmem40, Akt1, Aff4, Wdfy3, Pacs1, Myadm, 0610040B10Rik, Ube2q2, Ubap2l, A330069E16Rik, Prrc2c, Rfng, Nono, Diablo, Mllt3, Dvl1, Crebl2, Mrpl14, Trim62, Dap3, Wdr6, Zbtb4,
Frs2, N4bp3, Stk3, Hyal3, Hs6st1, Zfp760, Ctbp2, Fam114a2, Pea15a, Rnf215, Mgat4b, Usp45, Dennd1a, Ralgps2, Pabpc4, Edf1, Klf10, Lmf2, Zbtb7a, Parp3, Mettl14, Pafah1b1, Prkrip1, Zfp667, Fcho1,
Gpi1, Atp5mc3, Cnot2, Mir1956, Mir503hg, Ago1, Zfp768, Treml2, Cyp4f16, Lins1, 2310010J17Rik, 1700020M21Rik, Abtb1, Gpc4, Hey2, Hoxd8, Cbx6, Cdc25b, Lzts2, Exoc5, Reps1, Dcp1a, Trappc9, Six2, Gabbr1,
Secisbp2l, Dhx32, Mrtfa, Nacc1, Castor2, Wnk4, Thy1, Mob3b, Kdm2b, Plag1, Lrba, Rab12, Cat, Emc6, Snx19, Cgn, Fbxo10, Atp1a1, Syap1, Gnb2, Arhgap33, Uckl1os, Ubxn1, Ski, Nfat5,
Smad4, Zmiz2, Sox12, Hsp90ab1, Hmces, Setd5, Capn2, Rmc1, Fbxw5, Gtpbp6, Mbd5, Cuta, Capn5, Apba1, Picalm, Lrmda, Gm20753, Laptm5, Rab35, Ccny, Ccdc85c, Egr1, Lrp11, Smad5, Sptan1,
Kcnh2, Socs7, Slc35a1, Sntb2, Hycc1, Rap1a, Ppdpf, 2610005L07Rik, Brd1, Kpna4, Maz, Tbc1d8b, Cyld, Mtss2, Snx9, Gna13, Eif3e, Zfp318, Macf1, Xab2, 4930432J09Rik, Epn2, Zfp467, Tmem44, Rxrb,
Sde2, Morc4, Clk3, Ptpn11, Gusb, Arrb1, Pcnx3, Hps5, Ormdl2, Atxn2, 4930506C21Rik, Atg2b, Tchp, Txlnb, Gab3, Dpp7, Mob4, Gpr157, Slc44a1, Ube2e1, Marveld1, Ubqln2, Clcn2, Chd4, Snx6,
Slc39a13, Sbk1, Ergic1, Slc22a15, Zfp607b, Map3k11, Top2b, Psmg1, Mbnl3, Fbp2, Ikzf5, Bcdin3d, Mnt, Hspe1, Gm16675, Phlda1, Ift81, Ppm1j, Csde1, C1ql4, Slc35g1, Spty2d1, Adcy7, Pcnx1, Kmt2a,
Bmpr1a, Chst12, Agap3, Slc35f5, Syngr1, Nckap5l, 4930512B01Rik, Ptpre, Ccdc9b, Gm10649, Elp4, Mtf1, Strn3, Crisp2, Rnf2, Arid2, Atp5mk, Mettl28, Gm16998, Adamtsl5, Phb2, Pten, Foxd2os, Itpk1, Calr,
Iscu, Cotl1, Knstrn, Tmem245, Gnb1, Ppp4r4, Bcl7c, Plk3, Frmd6, Pklr, Vps18, Camsap1, Rbl2, Ctu2, Rasgrp2, Tulp4, Nit1, Thrap3, Dnajc22, 5033406O09Rik, Hbs1l, Slc6a3, Ero1b, Gm16938, Fbxo44,
Sez6l2, A630066F11Rik, 2810408M09RIK, Senp3, Eif1ax, Pomp, Gsn, Arid3a, Skil, Atxn7l3, Zhx1, Fos, Rigi, Klf13, Sppl3, Slc25a29, Znhit6, Rapgef3, Uevld, Acvr2b, Phgdh, Trpc4ap, Bicdl2, C330013E15Rik, Tnni2,
Cdip1, Dkk4, Rara, Hid1, Ccnt2, Gapdh, Kras, Lhfpl5, Zhx3, Gskip, Shf, Hsd17b7, Cuedc2, Kiss1r, Dusp7, Ppp1r37, 2310068J16Rik, Smad6, Bhlhe40, Aire, Ipo9, AA987161, Ntmt1, Rest, Vamp5,
Dcaf10, Pdp1, Cpne3, Pou2f1, Rbm10, Atp7b, Agk, Sf3b4, Ywhag, Rhd, Cideb, Mboat2, Vps11, Spi1, Gm4285, Ncf1, Pdia6, Ppp1r12c, Mfap3, Mllt1, Gm6981, Mob3c, Phf7, Mitf, Rrp9,
Fbxl20, Myl6, Arv1, Ppara, Adam10, Psip1, Susd6, Stag1, Galnt4, Lage3, Pik3c2b, Nrros, Ctdsp1, Agtrap, Arl8a, Sirt1, Vim, Slc8b1, 2410004B18Rik, Hps4, Spon2, Cdk9, Mrpl47, Adam9, Grn,
Dock9, Kpna6, Rfx3, Gm11110, Trim3, Emp3, Aplp2, Med26, Ccdc102a, Rpp14, Osbpl7, Hoxb13, Pptc7, Fem1b, Rev1, Swi5, Phf2, Maff, Eva1b, Klf3, Fes, Pfn2, B3gnt3, Dpy19l4, Smarce1,
4930577N17Rik, Tomm22, Gtf2h5, Nvl, Kdm2a, Vgll4, Zfp358, Grin2d, Larp4b, Gm15850, Il11ra1, Csnk2a1, Zfp703, Pus1, Btf3l4, Padi2, Mir2861, 4933439C10Rik, Synj2, Timm44, 1110006O24Rik, Dipk1a, Csnk2a2, Nck2, Eif4e,
Mtag2, Gm11627, Plekhh3, Ctf1, Akt2, Tm2d2, Rala, 5730420D15Rik, Ninl, Stc2, Kif21b, Lemd2, Tmem220, Otub1, Rhoa, Ube2b, Aftph, Ctxn1, Pdpk1, Mov10, Wipf2, Tgfbr1, Pdlim5, Cd99l2, 4831440E17Rik,
Vta1, Kctd10, Clip2, Pogz, Slc25a17, Scap, Bptf, Tmem63b, Nuf2, Smyd5, Mgst3, Hbp1, Cops7b, Csk, Dlat, Rwdd3, Usp42, Socs5, Usp12, Nab1, Prrg1, Nampt, Nenf, Syt11, Irf2,
Ankib1, Ndrg1, Helz2, Srr, Dcaf17, Stim2, Ggn, Erap1, Dnmt3a, Zc3h12c, Scarb2, Septin2, Rap2a, Zfp219, Arhgap9, Pcnx2, Ablim3, Cept1, Rbm12, Tsr1, Gm10069, Washc1, Podxl, Tgm2, Trip4,
Fam98a, Rad23b, Nelfb, Asphd1, Grhl1, Morf4l1, Ankrd52, AI314180, Ubqln4, Irs2, Ralgps1, Soat1, Klf16, Prkacb, Mta2, F730035M05Rik, Glis2, Kctd3, Zscan2, Akap8l, Scarna17, Zfp362, Tmem120b, Bet1, Pgap4,
Tfeb, Oaz2, Tead3, Lcorl, Marcksl1, Chst11, Syde2, C530005A16Rik, Zfp106, Svbp, Gpt2, Xbp1, Grsf1, Ptpra, Shisa5, Ptprv, Slc29a1, Gli1, Map3k10, Pals2, Ctbp1, P2rx1, 4921531C22Rik, Pitpnc1, Foxn2,
Cbr1, Meis1, Usp6nl, Relb, Cd248, Fam171a2, Mbd3, Zfp850, 1700123M08Rik, Gemin7, Atad2b, Mrps23, Rtn4, Ankrd13d, Rp9, Cldn34c1, Naa50, Rai1, Gtpbp2, Tmem198, Tyrobp, Ksr1, Nhlrc3, D930048N14Rik, Shank3,
Cluh, Clstn3, Ube2d1, Zfp664, Grpel1, Cap2, Bahd1, Dnajc21, Pcbp4, Taok3, Necap2, Kmt5b, Heatr5a, Tmem134, Cercam, Gatad1, Ttc38, Chpf, Pcmt1, Rufy2, Pigp, Sertad2, Lrrc8d, Bcl2l1, Aplp1,
Tmc8, Cmtm4, St3gal2, Mlf2, Vapa, Tufm, Mfn2, Ndufa1, Zfp407, Ctps2, Erp29, Camk2n2, Ralgds, Spink10, Rgs11, Cmtm8, Klhl17, 1700034P13Rik, Sos1, Tex264, Srp72, Ddx51, Slc25a15, Trappc5, Klhdc10,
Lrrc1, Ggnbp2, Tfe3, Qser1, Phip, Miga1, Gm15417, Pbrm1, Kdm6b, C030006K11Rik, Srpra, Ctdspl2, Xrn1, Pcsk4, Syp, Uba52, Grk2, Aifm1, Fam193b, Mettl9, Marchf7, Wbp4, Mef2a, Fbxl13, Dlg4,
Zfc3h1, Tmem94, Cdh24, Sf3b6, Faah, P4ha2, Homer3, Smo, Smox, Tzmp1, Faf1, Dock8, Rcc2, Ndufaf1, Arpc5, Kidins220, Tsku, Igf1r, Gdf15, Rhot1, Ttc13, Memo1, Dvl3, Txndc12, Klf11, Atxn7,
Arl14ep, Xiap, Mir762, Tut4, Lrch3, Tas1r1, Npcd, Hcn3, Ube2q1, Eef1a1, Exo1, Ccdc88a, Coxfa4l2, Foxd2, Tob1, Tmem217, Gm21953, Slc67a1, Cask, Pdgfrb, Nde1, Kel, Cdk17, Pelp1, Redrum,
Trip13, Plbd2, Hexd, Tpcn1, Adcy9, Fank1, Ogfrl1, Golga1, Ubr3, Lyrm1, Tsfm, Pgpep1, Eif4h, Rragc, Crebbp, Agpat1, Sft2d1, Ccdc71, 1700034H15Rik, Rasal1, Aebp2, Tfr2, Man1c1, Inpp5a, Uchl5,
Syncrip, Parp11, Wif1, Taok1, Rtf2, Snn, Rap2b, Cers4, D17H6S53E, Tnfrsf1a, Pet100, BC025920, 6820431F20Rik, Dnmbp, Cd44, Dbndd2, Fbxo36, L1cam, Spred2, Rapgef1, 4930429F24Rik, Tmem116, Trappc8, Sgsm2, Cpne1,
Nceh1, Mex3a, Tcaim, Rapgefl1, Rcan1, Clcf1, Ccdc59, Ahdc1, Map1lc3b, Tfam, Pwp1, Mideas, Nr4a2, Kifc3, Rybp, Atp11a, Pi16, Gadd45b, Atp1b3, Tm2d3, Poc1b, Yy1, 6530402F18Rik, Lamtor2, Meis2,
Arid1a, Cert1, Fkrp, Tcp11, Lnx2, Thap2, Hebp1, Bcat2, Fnip2, Nrtn, Pdcd5, Hic2, Ilrun, Tex10, Hibch, Ptms, Anapc10, Mgat1, Immp1l, Ubl3, Zfp579, Gm3230, Zfp395, Rhbdd2, Dgkz,
Acsf2, Eda, Anapc5, Usp31, Xk, Cry2, Spast, Rrad, 9530027J09Rik, Stk35, Txnrd3, Itm2b, Tmx2, Otud7b, Wapl, Rab3ip, Mapk1ip1l, Fbxo38, Ss18l1, Ap3b1, 5730460C07Rik, Bud13, Tmem151b, Zfp668, Sertad1,
Inppl1, Dbp, 4833412C05Rik, Zfr, Zeb1os1, Rchy1, C1qtnf6, Zswim6, Ccdc92b, Ttc3, Mpzl1, Mpp3, Ddit4, Exoc6b, Spmip4, Slc2a5, Lonp1, Rad17, AI837181, Gadd45g, Bbx, Pdpr, Tle5, Klhl12, Fyttd1,
Jak1, Polr1d, Ctsz, Tlk2, C030037D09Rik, Inafm2, Limd2, Acvr1b, Pcsk7, Dcaf5, Pls3, Abi1, Rab5if, Ppt2, Shox2, Cd37, Adgre5, Agtpbp1, Arhgap39, Arhgef1, Samd14, Ciao2a, Plekhm2, Stat5b, Nt5dc3,
Xylt1, Lztfl1, Coro1a, Pxylp1, Col6a2, Uba3, Mmgt2, Mef2d, Opn3, Tcp11l2, Rnf41, Ggt7, Usp16, Mapt, Socs2, Pdk2, Rap1b, Atp9b, Insr, Nectin2, Plpp2, Zcchc24, Bcl3, Ube2h, Selplg,
Mta3, Lekr1, 1110038F14Rik, Atxn10, Zfp316, Ccnh, Ngrn, Cenatac, Tmem70, Rnf38, Rffl, Slc39a14, E130018N17Rik, Lrrc75a, Atp8a1, Fam241b, Tnrc6a, BC023829, Dennd2d, Usp14, Ocrl, Strn4, Adgrv1, Dnaja2, Ppp2r2a,
Trap1, Lman1, Zyx, Park7, Ptpn23, Aldoa, Pias1, Dxo, E2f3, Prkag1, Septin6, Rsbn1l, Lrp6, Vsig10, Lurap1, Ppp2cb, Rbbp6, Npm3, Zfp275, Orc4, Cep350, Ndufb5, Ago2, RAB1, Usp11,
Hsdl2, Hace1, 2310015A10Rik, Cln6, Ubr5, Itgb7, Wdr75, Fbxo28, Nod2, Kdm5b, Celf1, Ano8, Foxp4, Nuak1, Unc13a, Akna, Efemp2, Urad, Slc25a5, Rab4b, Gipc1, Gal3st2b, Myef2, Rmnd5a, BC048644,
Ccdc157, Kansl1l, Mcmbp, 2810408A11Rik, Samd8, Zfp280d, Ptch1, Trim33, Ampd2, Tsc22d3, Tnik, Pim1, Camkk1, Chrnb2, 6430571L13Rik, Asic4, Sik1, Ubac1, Kcnj10, Chrm4, Ryk, Taf5l, Il27ra, Nrxn2, E130215H24Rik,
Stx6, Tbcd, Prr12, Jdp2, Coil, Ankrd17, Anxa2, Pik3r1, Dync1li1, Ebf4, Ttc17, Sh2b3, Tamalin, Gm9776, Ppp1r8, Ptov1, Hipk1, Tnfaip3, Six5, Stk24, Tnfsf9, Mxra8, Nudt18, Rhot2, Rtn2,
Fn3k, Klf1, Mir3100, Tm9sf3, Osbpl3, Hectd4, Zmym3, Rabgap1l, Brd9, Camk1d, Thap6, Prelid2, 1110032F04Rik, Zfx, Ttbk2, Capza2, Snx1, Brd3, Tsc2, Phf13, Otud1, Nfkb2, Hp1bp3, Oas3, Aars2,
Kmt2c, Ndor1, Wdr25, Ppargc1b, Gss, Mier3, Gm5069, Bpnt2, Zfp800, Hdgf, Vps25, Abcg4, Hmgn2, Mfng, Rc3h1, Pter, Trerf1, Aimp1, Gm9920, Smg8, Btbd7, Zrsr2, Ndrg2, Ccdc88c, Mogs,
Ttll4, Socs1, Pigz, Lrrc3, Fut7, Zfp821, Ppm1b, Ush1g, Vangl2, Cbx8, 4930558J18Rik, Atrn, Gm15706, Ssbp2, Slc35b2, Dcun1d3, Zdhhc9, 1700016L04Rik, Tmc6, Ubtf, Asb7, Mettl25b, Mageb3, Psma6, Med19,
4933412E12Rik, Nol9, Stoml2, Itpr3, Cmip, Rnf138, Golga2, Gphn, Pskh1, Usf3, St3gal4, Ifnar1, Malsu1, Cpped1, Ube3b, Aqp1, Ccno, Wac, Nr2c2, Csnk1g1, Fbxo21, Faf2, Ptprj, Parail, Pdrg1,
Bmi1, Capzb, Acsf3, B4galt5, Gfpt2, C78339, Kcnn1, Dlg1, Elk4, Ptp4a2, Sh3bp5, Taf5, Ppfia1, Zeb1, Marchf9, Trip12, Ogdhl, B4galt7, Vps37b, Erlec1, Fem1c, Otulin, Itpka, AF357399, Pgk1,
Sarnp, Msl1, Drc10, Rnf126, Tcf12, 1700028I16Rik, Zfp786, Gpbp1l1, Vegfb, Mettl8, Snx29, Mex3d, Alox5ap, Ppp1ca, Tmem203, Foxj3, Yae1d1, Rps27l, Trmu, Chaserr, Abhd14b, Ppp3ca, Slc30a10, Zfp7, Ythdf3,
Vps9d1, Stbd1, Catsperz, Crkl, Edc4, Adamts10, Brpf1, Rps6ka3, Erbb3, Efnb1, Ccnd2, Malt1, Trappc10, Socs6, Ehbp1l1, Camta2, C1rb, 2010003K11Rik, Rcor1, Tbcc, Tax1bp3, Napa, Stk35os1, Appl2, Pawr,
Smim14, Vps28, Pi4ka, Nfkbia, Cfdp1, AV039307, Styx, Rab43, Hsd17b4, Crtc1, Man1a, Sdc3, Cd55, Slc41a1, Stradb, Chsy1, Psma7, Cops7a, Alpl, Zfp598, Mrnip, Fto, Pxn, Abcc5, Kpnb1,
Ube2n, Cops8, Slc27a4, Grap2, Angel1, Myo7a, Rb1cc1, Ywhab, Usp7, Ptma, Abcd1, Ppp2r5a, Dhx40, Usp24, E130308A19Rik, Celf3, Septin5, Cdadc1, Tbck, Slc2a3, Zmiz1, 1700052K11Rik, Inhbe, Ube2r2, 2510039O18Rik,
Fgfrl1, Plcg1, Rpl15, Arl6ip4, Rac1, Pitpnm1, Rasa4, Slc39a11, Myrf, Serac1, Sdccag8, Vps37a, Ftl1, Irf1, Phf21a, Vma21, Eno2, Ankrd33b, Ube2v1, Oma1, Hsd11b2, Taf4, Ccne2, Lrp5, Abca2,
Usp19, Mycbp2, Ppfibp1, 9430091E24Rik, Mast1, Ccng2, Setd1a, Mrps24, Mospd1, Lpin1, Sh3glb1, 1700064M15Rik, Ccl27a, Ncdn, Coro2a, Bcl2l11, Sp3, Gls2, Drap1, Fbf1, Ypel3, Rpp21, Akirin1, Tmem240, Sap30,
Srsf9, Pdia3, Gm2a, Antkmt, Ptgir, Atp8b2, Ocm, Acaa2, Helz, Klc1, Mrpl17, 5430405H02Rik, Pabir1, Dcaf11, Ppm1e, Trnau1ap, Ift74, Ep300, Mkln1os, Pgrmc1, Atxn1l, Ncbp3, Rabep1, Asb1, Zbtb14,
Zfp629, Gng5, Dennd4b, Gtpbp3, Abhd16a, Gem, Rab18, Prkce, Tbc1d22b, Ngly1, Ca5b, Dcbld2, C1qbp, Dnaja1, Rasal2, Polk, Hnrnpd, Zer1, Zfp580, Jade2, Wwc2, Chek2, Sar1b, Phlpp1, Asrgl1,
Smarcd1, Ndufb11, Ddi2, Rpgrip1l, Fkbp4, Bloc1s6, Dnm1, Ltbr, Dusp1, Fbxo2, Pgrmc2, Smg6, Ugp2, Sec62, Aip, Celf5, Hipk2, A730017L22Rik, Tspan13, Eif1, Ctnnb1, Cux1, 2810002D19Rik, Sema6b, Gm15787,
C1ra, Arhgap30, Msrb2, Foxred1, Fgfr3, Arhgap45, Gramd1a, Stag2, Ptpn7, Ahnak, Scaf11, Vamp4, Minpp1, Gpsm1, Pim3, Neurl4, Rbp2, Rgs19, Kank3, Mdm2, Chac2, Gimap9, A330009N23Rik, Cnst, Atp7a,
Ankrd50, C2cd2l, Atn1, Plxnc1, Srcin1, Arl5a, Sema4c, Srrd, Uck2, Pigl, Oxct1, Ldha, Ypel5, Bcap31, Heg1, Dnpep, Tcta, Dennd1c, Sipa1l1, Golga3, Socs3, 2810025M15Rik
